Organism: Homo sapiens
Source: miEAA, miRPathDB GO Biological process mature

microRNAs (1):
hsa-miR-141-3p

microRNA set: embryonic retina morphogenesis in camera-type eye
